# VMCUB1

Organism: Homo sapiens
Source: Harmonizome dataset CCLE Cell Line Gene CNV Profiles
Set type: cell line
Association: gene-cell line associations by copy number variation of gene across cell lines
Measurement: copy number variation by microarray

disease: carcinoma, transitional cell (Cell Line Ontology, CLO_0009545)

High copy number (272):
SCGB1D2, EEF1G, B3GAT3, TUT1, ROM1, MTA2, EML3, G3BP2, USO1, NAAA, SDAD1, PPEF2, THAP6, ODAPH, CDKL2, RCHY1, CXCL11, CXCL10, CXCL9, ART3, SLC22A6, SNHG1, SNORD22, SNORD25, SNORD28,
SLC3A2, SNORD26, SNORD29, SNORD27, CHRM1, SNORD31, SNORD30, WDR74, STX5, NXF1, TMEM179B, TMEM223, TAF6L, COL25A1, RPLP0P2, LOC441025, SCGB1D4, SLC22A8, SLC22A24, RAB3IL1, BEST1, FTH1, FADS3, MIR1908, FADS2,
DAGLA, MYRF-AS1, MIR611, FEN1, TMEM258, MYRF, FADS1, SOWAHB, STBD1, MIR4450, CCDC158, AHNAK, SCGB1A1, SCGB2A2, SLC22A10, MIR1237, RPS6KA4, CCDC88B, TRMT112, PRDX5, GPR137, CATSPERZ, ESRRA, KCNK4, FLRT1,
FERMT3, TRPT1, PLCB3, BAD, PPP1R14B, FKBP2, NUDT22, DNAJC4, VEGFB, LOC100128714, SLC22A9, CXCL13, OR4C12, SLC22A12, SLC22A11, ATP10A, ARHGEF9, CCNI, SEPTIN11, CCNG2, SHROOM3, NUP54, STIP1, SLC22A25, NRXN2,
PLAAT5, SCARB2, FAM47E-STBD1, FAM47E, GABRB3, MACROD1, PLAAT2, LGALS12, PLAAT4, MS4A8, MS4A10, MS4A15, SPINDOC, ZFTA, ASRGL1, NAA40, COX8A, MS4A7, MS4A14, MS4A5, LINC00301, MS4A12, MS4A13, MS4A1, TMEM138,
TKFC, CYB561A3, TMEM216, DDB1, CPSF7, PLAAT3, MS4A6E, CD5, SLC15A3, CD6, TMEM109, VPS37C, PRPF19, TMEM132A, ZP1, PTGDR2, CCDC86, RCOR2, MARK2, RTN3, MS4A4A, PGA3, ATL3, MDH1, SYT7,
LRRC10B, MIR4488, SDHAF2, SAXO4, LINC02249, VWCE, PGA4, OTUB1, PGA5, OR4C13, CHRFAM7A, CADM2, HSP90AB4P, LOC441601, LOC646813, MIR1468, ADAM10, LINC00929, LOC100288637, MIR4715, GALM, SRSF7, LRFN4, RCE1, TOP6BL,
SYT12, C11orf86, RHOD, PC, KLF5, UNC93B1, SOX14, A4GNT, FOXL2NB, FOXL2, NME9, LOC100506122, PRR23B, PRR23C, PRR23A, ALDH3B1, NDUFS8, MIR4691, TCIRG1, CLDN18, PISRT1, DBR1, ARMC8, SSH3, ANKRD13D,
UBE3A, DZIP1L, GRK2, AADAT, MRAS, HSP90AA6P, SNORD115-47, SNORD115-45, SNORD115-42, SNORD115-44, BPESC1, SNORD115-48, HAND2-AS1, HAND2, HPGD, NMNAT3, SNORD115-41, SNORD115-40, HMGB2, SAP30, SCRG1, ADAM29, CEP44, FBXO8, RBP1,
KMT5B, POLD4, FAT1, RBP2, KDM2A, MIR4276, ESYT3, FAIM, CEP70, CLCN3, HPF1, SH3RF1, NEK1, CBR4, CHKA, PXYLP1, SLC25A36, PWAR4, SNORD115-34, SNORD115-38, SNORD115-39, SNORD115-35, SNORD115-33, SNORD115-28, SNORD115-37,
SNORD115-24, SNORD115-25, SNORD115-22, SNORD115-30, SNORD115-26, SNORD115-23, SNORD115-20, SNORD115-14, SNORD115-13, SNORD115-27, SNORD115-17, SNORD115-16, SNORD115-19, SNORD115-18, GALNT7, GLRA3, TRIM42, MRPS22, COPB2, CLCF1, LOC100130987, PIK3CB

Low copy number (66):
- STT3B (STT3 oligosaccharyltransferase complex catalytic subunit B)
- SEMA3E (semaphorin 3E)
- MEOX2 (mesenchyme homeobox 2)
- LINC00184 (long independently transcribed non-coding RNA 184)
- TRIP12 (thyroid hormone receptor interactor 12)
- PGR (progesterone receptor)
- BHLHE40 (basic helix-loop-helix family member e40)
- RFX1 (regulatory factor X1)
- BHLHE40-AS1 (BHLHE40 antisense RNA 1)
- FOXP2 (forkhead box P2)
- TSHZ2 (teashirt zinc finger homeobox 2)
- DNAH7 (dynein axonemal heavy chain 7)
- CAPN13 (calpain 13)
- CFAP74 (cilia and flagella associated protein 74)
- PPFIBP2 (PPFIB scaffold protein 2)
- DGKH (diacylglycerol kinase eta)
- KCNIP1 (potassium voltage-gated channel interacting protein 1)
- EXOC4 (exocyst complex component 4)
- GADL1 (GAD like acidic amino acid decarboxylase 1)
- EFR3A (EFR3 homolog A)
- THSD4 (thrombospondin type 1 domain containing 4)
- NRON (non-coding repressor of NFAT)
- ZBTB43 (zinc finger and BTB domain containing 43)
- PBX3 (PBX homeobox 3)
- ARB2A (ARB2 cotranscriptional regulator A)
- ELOVL6 (ELOVL fatty acid elongase 6)
- EPB41L4B (erythrocyte membrane protein band 4.1 like 4B)
- FAM86DP (family with sequence similarity 86 member D, pseudogene)
- MVB12B (multivesicular body subunit 12B)
- LMX1B (LIM homeobox transcription factor 1 beta)
- AGBL1 (AGBL carboxypeptidase 1)
- TPTE2P1 (TPTE2 pseudogene 1)
- COL6A5 (collagen type VI alpha 5 chain)
- GOLGA8B (golgin A8 family member B)
- ITPR1 (inositol 1,4,5-trisphosphate receptor type 1)
- FAM153B (family with sequence similarity 153 member B)
- KCNA10 (potassium voltage-gated channel subfamily A member 10)
- LRRC49 (leucine rich repeat containing 49)
- DOK6 (docking protein 6)
- PRPS1L1 (phosphoribosyl pyrophosphate synthetase 1 like 1)
- ALOX5AP (arachidonate 5-lipoxygenase activating protein)
- IFNAR1 (interferon alpha and beta receptor subunit 1)
- KCNH2 (potassium voltage-gated channel subfamily H member 2)
- ABCB8 (ATP binding cassette subfamily B member 8)
- ASIC3 (acid sensing ion channel subunit 3)
- IFNGR2 (interferon gamma receptor 2)
- TMEM176A (transmembrane protein 176A)
- TMEM176B (transmembrane protein 176B)
- AGR3 (anterior gradient 3, protein disulphide isomerase family member)
- AGR2 (anterior gradient 2, protein disulphide isomerase family member)
- ANKMY2 (ankyrin repeat and MYND domain containing 2)
- AHR (aryl hydrocarbon receptor)
- SOSTDC1 (sclerostin domain containing 1)
- AOC1 (amine oxidase copper containing 1)
- ALDH5A1 (aldehyde dehydrogenase 5 family member A1)
- LRRC72 (leucine rich repeat containing 72)
- COXFA4 (cytochrome c oxidase associated subunit FA4)
- CDK5 (cyclin dependent kinase 5)
- GOLGA8A (golgin A8 family member A)
- SNX13 (sorting nexin 13)
- TMEM106B (transmembrane protein 106B)
- ATG9B (autophagy related 9B)
- KIAA0319 (KIAA0319)
- TSPAN13 (tetraspanin 13)
- NCKAP5 (NCK associated protein 5)
- VWDE (von Willebrand factor D and EGF domains)
